Organism: Homo sapiens
Source: Harmonizome dataset GO Biological Process Annotations 2015
Set type: biological process

Genes (276):
AATF, ABR, ADAM17, ADCY1, ADCY2, ADCY3, ADCY4, ADCY5, ADCY6, ADCY7, ADCY8, ADCY9, ADCYAP1, ADCYAP1R1, ADORA2A, AGO1, AGO2, AGO3, AGO4, AKAP13, AKT1, AKT1S1, AP2A1, AP2A2, AP2B1,
AP2M1, AP2S1, APH1A, APH1B, ARHGAP4, ARHGDIA, ARHGEF1, ARHGEF11, ARHGEF12, ARHGEF16, ARHGEF17, ARHGEF18, ARHGEF2, ARHGEF3, ARHGEF6, ARHGEF7, ARHGEF9, ATF1, BAD, BCAR1, BCL2L11, BEX3, BRAF, BTC, CAMK4,
CASP2, CASP3, CASP9, CD19, CD28, CD80, CD86, CDK1, CDKN1A, CDKN1B, CHUK, CLTA, CORO1A, CREB1, CRK, CRKL, DDIT4, DNAL4, DUSP3, DUSP4, DUSP6, DUSP7, ECT2, EGF, EGFR,
ELK1, ERBB2, ERBB3, ERBB4, EREG, FGD1, FGD2, FGD3, FGD4, FGF1, FGF10, FGF16, FGF17, FGF18, FGF19, FGF2, FGF20, FGF22, FGF23, FGF3, FGF4, FGF5, FGF6, FGF7, FGF8,
FGF9, FGFR1, FGFR2, FGFR3, FGFR4, FOXO1, FOXO3, FOXO4, FRS2, FURIN, FYN, GAB1, GRB2, GRK2, GSK3A, GSK3B, HAP1, HBEGF, HDAC1, HDAC2, HDAC3, HRAS, IKBKB, IRAK1, IRS1,
IRS2, ITGB3BP, ITPR1, ITPR2, ITPR3, ITSN1, KALRN, KIDINS220, KIT, KITLG, KL, KLB, KRAS, LCK, LINGO1, MAG, MAGED1, MAGI2, MAP2K1, MAP2K2, MAP2K5, MAPK1, MAPK11, MAPK12, MAPK13,
MAPK14, MAPK3, MAPK7, MAPK8, MAPKAP1, MAPKAPK2, MAPKAPK3, MCF2, MCF2L, MDM2, MEF2A, MEF2C, MLST8, MOV10, MTOR, MYD88, NCSTN, NDN, NET1, NFKB1, NFKBIA, NGEF, NGF, NGFR, NR4A1,
NRAS, NRG1, NRG2, NRG4, NTRK1, NTRK2, NTRK3, OBSCN, OMG, PCSK5, PCSK6, PDE1A, PDE1B, PDE1C, PDGFA, PDGFB, PDGFRA, PDGFRB, PDPK1, PHLPP1, PHLPP2, PIK3CA, PIK3CB, PIK3CD, PIK3R1,
PIK3R2, PLCG1, PLEKHG2, PLEKHG5, PPP2R5D, PRDM4, PRKACA, PRKACB, PRKACG, PRKAR1A, PRKAR1B, PRKAR2A, PRKAR2B, PRKCA, PRKCD, PRKCE, PRKCG, PRKCI, PSEN2, PSENEN, PTEN, PTPN11, RAC1, RAF1, RALA,
RALB, RALGDS, RAP1A, RAPGEF1, RAPGEF2, RASGRF2, RELA, RHOA, RICTOR, RIPK2, RIT1, RIT2, RPS27A, RPS6KA1, RPS6KA2, RPS6KA3, RPS6KA5, RPS6KB2, RTN4, RTN4R, SH3GL2, SHC1, SHC2, SHC3, SMPD2,
SORT1, SOS1, SOS2, SQSTM1, SRC, STAT3, THEM4, TIAM1, TIAM2, TNRC6A, TNRC6B, TNRC6C, TRAF6, TRAT1, TRIB3, TRIO, TSC2, UBA52, UBB, UBC, VAV1, VAV2, VAV3, YWHAB, YWHAE,
ZFYVE27

Set: neurotrophin signaling pathway
A series of molecular signals initiated by the binding of a neurotrophin to a receptor on the surface of a target cell, and ending with regulation of a downstream cellular process, e.g. transcription. Neurotrophins are a family of secreted growth factors that induce the survival, development, and function of neurons. (Gene Ontology, GO_0038179)
Link: http://amigo.geneontology.org/amigo/term/GO:0038179
